Organism: Sus scrofa
Source: Gene Ontology annotations
Aspect: biological process
Evidence codes: IEA electronic annotation

Genes annotated directly (2):
- ALAS1 (aminolevulinate, delta-, synthase 1 pseudogene): involved in, IEA
- VDR (vitamin D receptor): involved in, IEA

Further genes annotated to more specific terms (3):
DGKQ, GPBAR1, NR1H4

GO term: response to bile acid
Any process that results in a change in state or activity of a cell or an organism (in terms of movement, secretion, enzyme production, gene expression, etc.) as a result of a bile acid stimulus.
Identifier: GO:1903412
Parent terms: is a response to lipid; is a response to oxygen-containing compound
Child terms with annotated genes: cellular response to bile acid (3)
